Organism: Mus musculus (genes given as human orthologs)
Source: Harmonizome dataset Allen Brain Atlas Adult Mouse Brain Tissue Gene Expression Profiles
Set type: tissue
Association: gene-tissue associations by differential expression of gene across tissues
Measurement: gene expression by in situ hybridization

High expression (901):
RTP2, VAPB, PDE3A, CHRNA5, BLOC1S4, PALLD, USHBP1, SWSAP1, ARID1B, BMX, BTK, RGN, LDB2, DCC, AGMO, SLC17A8, GLS, SLC15A3, CRIP1, ASCL2, AHCTF1, CSHL1, PKD1L2, UBE2J1, FGF3,
LRP1B, NOTCH4, STAB1, TFPI, PAH, PTGIS, SERPINA1, LEP, PATE2, EGFR, MACROH2A2, FCER2, CACYBP, CFAP20DC, SLC6A13, PNPLA2, SLC6A12, ITGAM, MEIS3, NINJ2, CD69, CDK15, RALA, SMS, STARD10,
SLC25A13, TMEM185B, CRISPLD2, IL31RA, EPHX3, MYD88, PPP1R3D, NTRK1, MPPED2, BTG4, CHRM5, SLC6A1, C18orf54, C11orf86, SAMSN1, NEDD9, ITIH5, TACR3, ALDOC, CXCL12, DNAAF5, KNG1, RAB9A, MUSTN1, COLEC12,
OR52H1, GPR19, TYW5, WFDC1, RTN4IP1, NOXA1, DPH2, MMP23B, MFAP2, GTF3C2, SHCBP1L, INSYN1, CHRDL1, PGC, MYL9, DNLZ, DNER, EDEM1, B3GNT4, TRAP1, AASDHPPT, TMEM79, FHL5, LMAN1L, SNX33,
CNN1, NATD1, FBLIM1, ITPK1, TMEM168, GPR142, SPA17, EXOSC10, CISH, CDCA7, HTR1A, TRAPPC5, BET1, PPP4R1, GRN, SHROOM1, PAX7, PFKM, IGFBP3, ART5, MOSPD1, IL13RA2, NEK5, C1S, ZG16,
TEX11, USP48, HSPA9, VDR, NME5, MARVELD1, ZFP3, ARMC12, CCNH, GPR22, METTL22, SLC25A11, EPCAM, NDOR1, FGFR4, PPM1A, ZNF567, PLOD1, TBC1D8B, LYZ, FHIT, CCDC32, CHCHD3, ITGB3BP, MATN1,
MYOM3, VPS18, SNRPD2, GPX6, STC1, PRSS16, ILDR1, MAP7D3, P2RX2, SLC33A1, ADH5, RUSC2, SLC22A12, PAX3, MAP3K13, SLC22A6, RETREG2, CAPS2, NIPSNAP2, SERPINA10, MPDU1, HLA-DQA1, BBS4, PLGRKT, IRX1,
PLD2, TTC3, NUPR1, NUDT15, HAUS6, ACRBP, SPMAP2L, USF2, DPPA4, CCDC127, IL36B, NOS3, ARID3B, SPATA7, PCDHB16, PIK3R4, NSUN3, EGFLAM, PRR5, ELMO1, SLC2A4, DPT, TSSK4, TCEAL6, PRR5L,
AREG, ETFB, EPHB3, PURG, CLEC12A, EARS2, FZD2, ANXA4, AKT1, GRK4, IPO4, ATM, SLC30A1, CCL19, MAFK, MAGEE1, VPS4A, DENND2B, NFATC2IP, FCF1, SERPINA11, CDH23, SMOC1, MEF2B, DNASE1L3,
ELAVL3, OPN1LW, GRB7, SLC67A1, SEMA3E, DCN, HACD4, MYOC, CFB, BTC, PTGER4, EMILIN2, VTN, LRP11, CHRNA2, CLIC6, HHAT, ST3GAL3, GCH1, HECA, FGL2, CEP85, SRD5A1, ENPP1, IRX2,
TNIP3, SLC7A11, AMD1, PLEKHF2, RNF152, CA3, CRTC3, IZUMO1, CRYBA2, OR52D1, GALM, OR1J1, JAK2, DCSTAMP, FCGRT, FLT1, ATP6V1B1, DEPTOR, LUM, BCAN, ALDH1A1, LIPT1, HGD, INSL6, GSC2,
CAVIN2, RAG2, ZBP1, USP53, AADAC, TSPAN8, UBL4B, CBX2, SARDH, NOTO, YTHDF2, SYNJ1, FBLN1, CLEC4M, GABRP, GPER1, PDE6A, OR5J2, HYAL4, PRDM9, ETFA, APOOL, PCMTD1, FIGN, TSLP,
SNAPC1, ZBTB37, CTBP1, FGFR1, SULT1C3, SERPINB8, CLDN22, SH3PXD2A, LTC4S, IGF2, ORMDL3, ZCCHC17, CLDN5, CALR3, SDCBP, SIRT5, ELF2, PABPC4L, GGN, RABEPK, ATG9B, VRK2, LMO4, VN1R4, C1D,
EDDM3B, MRC1, GJD4, MNS1, LTBP4, EBI3, ALDH16A1, CLCC1, DPEP1, BCDIN3D, RFX7, YARS2, AMIGO1, NFYC, TMLHE, GMPS, KIF15, USP24, CNTRL, MTHFR, BNIP3L, ITGB1, POLE3, PHKB, KEAP1,
TMEM184B, IL1RN, EIF3I, PSMG3, KLRB1, MED8, RABL3, EXOSC3, PTGS2, ARHGAP29, VWF, SOX5, HCAR2, GPR55, SLC46A2, NXPE2, IL5, PRDM2, TRIM27, HSPA4, ICAM1, BORCS7, RNASE4, RNF144A, LPAR1,
TIMP1, ECH1, MAML3, B3GALT4, SPESP1, GGCX, COL4A5, HDAC5, AMIGO3, HYKK, IRX3, SLFNL1, CENPQ, SLC16A5, LCN2, SUV39H2, LRRC18, CCN2, HP1BP3, FAM149B1, MYLK, XRN2, GDF9, PEX14, BRMS1L,
TAP2, CTSV, KRTCAP2, C4orf51, FGD5, CMKLR2, PLEK2, ZC2HC1C, SCP2, NUP210, TMEM219, STK3, VSTM4, ANKRD24, SPRY1, RWDD4, HSD17B1, TRIM56, MYOCD, TRAM2, NRIP2, AGGF1, CHTF18, MAPK13, SRBD1,
CCDC71L, PITX2, C1QB, ANKK1, STK4, CYP3A5, WTIP, UACA, GFAP, UTF1, UGT3A1, ARRDC2, BGN, HINT2, ITGB6, ETAA1, ACP7, TRAPPC2, SLC25A24, CNIH3, DDX39A, BLVRA, TMCO4, DAAM2, LOC102723899,
RFC4, SLC25A10, ANKMY2, GINS1, CDK20, COX19, OR4Q3, MYPN, SLC6A3, F2, HORMAD1, C2orf80, CERS3, RELA, CDH5, NID1, OAT, CYB561D2, PBX3, WWP2, DDX47, BMP5, ADAMTS12, IDH3G, MEGF6,
MRPL58, SRFBP1, ZNF496, AP2M1, VPS16, ORC5, HPN, PPCDC, TMEM45B, INTS8, CPA5, TMT1A, CCDC83, EPHX2, FCER1G, RCC1L, ASB15, BIRC5, GLB1L, TMEM273, DCDC2, WDR46, FAM193A, STK11IP, SNTG2,
SNAPC4, ABCC4, RAB30, CXCL10, FASTKD4, SLC22A13, LYSMD3, CRISPLD1, HMBOX1, IGFALS, VIM, ABCC9, USP19, CERS2, CYP39A1, RNASE10, POLD2, IL4, TAS2R16, CREBZF, CCDC177, GHRHR, MS4A13, APOE, IL4R,
RNASE9, CCNB2, IL33R, OSR2, PAX4, CKAP2L, UPK1B, KMT5C, CREM, ITIH2, TMEM95, LDHC, C6orf118, SLC71A2, ITGAL, CDC42EP5, MFSD2B, RHPN1, SPMAP1, TAAR6, GHRL, SLC35D4, LTBP1, PANX3, CXCL14,
OR4E2, SLC7A6OS, AGPAT2, CWC15, A4GALT, TSPAN3, EPHB4, ADGRE5, CP, S100A6, FMO1, NKAIN4, MGAT4C, CD207, A1CF, KLF2, NLRC4, ASF1B, ENTPD3, SLC7A5, CEP41, RSAD2, ATP6V1B2, UHRF1, C1QTNF6,
KLHL5, F10, SLC5A9, AVPR1A, P3H1, GFRA4, CCDC77, CASTOR2, CCL4, NTF3, ADH7, MCRIP1, FGF21, EFEMP1, JAML, TGFB1I1, ZDHHC4, SDC2, RCC1, SLCO3A1, CDC20, P2RY10, BTNL9, MATCAP1, COL11A1,
LMNA, ZNF354A, KLF4, SPTSSB, KLK3, CMA1, DYNLT5, IFIT1, LZTFL1, FCGR2B, POU2AF3, CARMIL2, CNBD2, MIOX, SLC3A1, NFYA, SNX5, MACROD1, NHLH1, LAD1, LCTL, ADAT1, CHRNB2, SELL, FXYD1,
CCL17, DOK2, VANGL2, MED7, RIPPLY3, ITGAE, ITGB5, PLEKHF1, C3orf52, GATA2, CHMP2A, FAM163A, RNF213, AXL, IGF1, STYXL1, ZHX1, SLC25A43, LRPAP1, UMOD, ANXA7, MGME1, ALKBH3, IFNK, SNX11,
SLC2A2, PDLIM2, CLDN10, SLC38A7, PLET1, KRTCAP3, NEURL2, EMG1, BATF3, AQP4, FAM47A, FGFBP1, SLITRK6, IK, ASPN, NUTF2, SPOPL, SLC22A25, SERPING1, ESAM, SPTB, ELMOD2, NIPAL2, DHPS, ARHGEF15,
SIRT3, KLHDC8A, SAP18, THTPA, ENPP5, TAPBPL, MGAT1, KIF18A, LRRC14B, CRHR1, CDH8, AKR1D1, CACNA2D2, CTSF, COL4A1, SDSL, SCARB1, GTF2A2, ATAD2, APOC2, OSR1, PPP6R3, SLC39A7, STPG4, FLT3LG,
REST, MICU2, KLHL34, MPZL2, RBSN, CSNK1G3, SUSD3, KYAT1, LAMC1, TXNRD2, TMEM50B, SGCZ, ZDHHC5, PLAUR, AJUBA, HNMT, ADAT2, RSPH14, PLA2G2F, SCARF2, VSIG1, CXCR1, ZNF593, IRF1, GYS2,
KCNQ1, MAP10, ERP44, EBP, BAIAP2L1, ABAT, BTF3L4, MYO1C, SHCBP1, SNORC, REG3G, GOT1, PKD1L1, VSNL1, CUBN, CD74, CASP2, PDGFRB, REC8, MFSD6L, ARL2BP, PFAS, NUF2, TGIF2LX, ABCG2,
IFI35, A1BG, IL20RB, ROPN1L, LAMB2, DOCK11, PPM1D, NHLH2, PHB2, OR2C1, BST1, ALOX12, PELI3, CPS1, MRPL32, CRIPTO, SNX6, OR8I2, AADACL4, MMACHC, KLF11, AP5B1, CD247, ZNF410, TAF9,
TP53RK, CLEC1A, SH2D1A, OSBPL5, OTUD4, CFH, SPAG1, GPR65, SH2D7, HPX, RPL37, GRIK1, PUF60, UGT1A1, TNFAIP6, VPS50, STON1, TGIF2, TIPIN, GPC6, ILK, XBP1, P2RX3, EXOSC2, DPH7,
NRSN1, CLIP2, STAT6, KCNE3, TSLIG2, CHPT1, OSGIN1, IFITM3, PTCHD1, EPCIP, PLCH1, ITLN1, RARA, NT5C2, INTS1, DCPH1, SLC25A32, DNAAF11, AARSD1, MCAM, KCNQ4, LRRC55, KREMEN1, NRBP1, G6PC1,
TPH2, SERPINB12, DHRS11, TMPRSS7, FOXA1, ANGPTL7, CSF1, ALDH1L2, GLP1R, COTL1, TUBD1, FBN1, METTL18, PLCB3, SLC4A1, TSHZ2, PPP1R14D, ENG, OR8H1, GPI, PHYH, TMED4, ADAMTS2, SAV1, F8,
SNRNP25, ASTE1, APOBEC3B, VAV1, RABGAP1, MSI1, SYAP1, MYH13, COL1A2, CDH1, KCNG2, FOXL1, TIMD4, PCBP3, CIRSR, RORC, CFAP251, OPN1SW, DDX3X, SNAPC3, PELO, RNASE2, KLHL42, HOGA1, CLEC11A,
CST11, MGP, PIPOX, VWA1, CDKN2B, DCAF17, RHOC, SLC49A4, AKR1B10, IGFBP5, ITK, GNAO1, TESPA1, CLEC10A, ZSCAN20, AQP8, G3BP1, BCL2A1, OGDH, SCN11A, GDPD4, PLEK, OR56A4, ALDH3A1, PTS,
TMCO1

Low expression (683):
GALK2 AMBRA1 DUOX1 CCDC12 PPDPF PHRF1 CEP164 ZNF507 WWC2 PPIL4 DDX28 MSC DNAAF3 RIPK1 TMEM102 MMP13 SCAMP2 PRDM15 DZIP1L TAF1C MNAT1 GPR63 ITPA SEPHS2 KCNA3
ANGEL1 TRMT1L CRTC1 LPCAT2 ADIPOR1 FGD4 ARF4 HEBP1 NUDT13 SHLD2 CFAP69 LYAR ANKRD26 ZNF335 TMCO6 ZNF775 SP2 DHX57 GIT1 EDA2R ZMYND10 CDC42SE2 OAS3 DNAH10 PPP1R3G
POLR2E NKAPL PLA2G4D MTIF3 ETV1 RAB38 MAB21L4 EXOC3L1 ST3GAL2 NPM2 ARL14EPL SPOUT1 CA7 EIF1AX MTDH ZFP92 ANKRD9 RBM41 PRELID3A KCNS2 METTL4 DACT2 S100A1 LGALSL RNF146
BRPF1 TBC1D22B OR5AR1 MDGA2 HARBI1 EHD1 INSM1 HPGDS ABO ZNF48 RRAGA DRC5 EIF5B ZNF319 MTR CAMKMT AP1S2 CIPC ACR TMEM71 FCER1A QTRT1 ELP6 RBP2 PEBP4
TIMM10B FBXL20 SOWAHD SLC25A16 GRAP PI16 HELZ ZNF646 CFAP100 NAT10 CCDC9B SRSF9 ANKRD45 PASK NOL8 ZGRF1 DDX46 MED9 SPIRE2 ATP9A DUSP28 CWC27 GPR39 TACC3 RBMX
DDX59 GAPDHS IGHMBP2 FAM117A YJU2B REV1 DCTN6 HEATR3 MLLT10 MECOM ZBTB33 RBBP4 RNF24 DDX54 WARS2 PHIP FBXW10 TADA3 CSE1L UBE3D HHIPL1 SRL CFAP184 FAM124A RNF181
RNF19A TUT4 GPR137C STAC SCO1 DDX21 SLC43A3 LRFN4 GYPC SUN5 MCL1 CREBBP TMEM215 ALOXE3 KAT7 POLDIP3 THOC2 AP4S1 BOLA3 HIRA NPY2R ORC2 ADAM10 QTRT2 METTL24
BCL2L15 PYROXD1 PPP1R14B BORCS8 ATP5MF-PTCD1 THOC7 WDR59 IGSF6 GPBP1L1 HNRNPM SRA1 C3orf62 SDHAF2 B9D1 RTBDN ERCC6L2 TNFRSF13B ACOX2 CENPK TREH NSD1 ZNF287 SLCO5A1 IFT20 MSL2
USP13 B4GALNT3 RANBP17 SAP30L NT5C SEPTIN9 SERTAD1 SLC29A4 HMGXB4 NQO1 ROBO3 TIPE2 KLK8 CFAP107 LRRC1 IWS1 DARS2 ARPP19 HRH3 CDK8 VEGFC SLC25A14 LRP12 KLF9 KCTD15
CNTROB SYTL1 FABP1 GPR21 RALY PFKFB1 STK35 BABAM2 PHF13 NPVF CASP3 PDCD10 CRKL GNB1 GKN2 SEC23A APEX1 DCUN1D3 MLIP FBXL14 DDX52 NXT1 FBRSL1 JAZF1 SEC23IP
ING4 GTSF1 PIM3 FGD1 IKBKG ABCE1 BDP1 IRAG2 ZNF580 HDAC9 RPRD2 PCK2 FAM171A1 TEPSIN ACSS1 SLC45A4 ARV1 TFDP1 FBXL9P UPK2 KAT6A DDX20 PTK6 CTR9 TNMD
SF3B5 HNRNPA2B1 SMARCC1 GDPD1 INTS2 GAREM1 IFT22 PLEKHA8 STAP1 TRIM45 MTMR3 PSCA POR S100A14 CLMB FLT4 TATDN1 SEC13 RITA1 SLC12A9 TEAD4 AQP11 DDHD2 TOPBP1 XRN1
GBGT1 XPOT CDHR5 TRMT44 SVIP WTAP SATB2 ZNF236 RABGEF1 MSRB3 DFFB PGR PLEKHG4 FLVCR1 ODAD2 EPOP R3HCC1L SLC66A2 TUSC1 TM2D1 TCP1 CERS1 DDX27 TUT7 PRR14L
SELENOO IMP4 GBA2 RDM1 TTLL8 ENTREP2 RRN3 GLMN BUD23 TSC2 RAB39B RAP1GAP2 MAFB USP15 TET3 PXMP2 PARP2 PTPN23 JPH1 ZNF322 MAGI3 ABCB8 CNDP2 PINX1 PLA2G5
TLCD3A DNASE2B NAALADL1 GPN1 SUGCT MLEC GATAD2B IRS2 PRKDC CACNG3 PAQR9 MYDGF SLC10A5 TXNDC9 VWC2 NAAA PLXNA1 SLC60A2 ZKSCAN1 REM2 PDE12 ZNF292 CRTAM CTSG TNFRSF25
ZNF280B PRPF39 RPS6KA1 TCEANC2 EYA2 CCDC9 VGLL3 ROR2 TLN2 WDFY1 ERI2 RAB4B ZSCAN12 MORC2 CA11 ADAM21 RPP25 PCNX3 ZNF583 ZFP36L2 HSF1 RBM28 VAMP3 ZNF787 RNF126
FAM131A SMARCE1 THSD7A ADAMTS17 FCGBP ZNF668 CALHM6 JAGN1 LSM3 IQCF5 PIWIL2 LMTK2 THADA FKBP8 DIMT1 SCUBE2 RAP2B TWF1 NAA40 SMAD4 TIMM21 PRSS36 GOLGA2 PGM5 C5orf15
PPP2R2D GPR12 ZFAND4 CTBP2 REL HMGXB3 ZNF235 ZDHHC1 NSMCE3 PHF3 C11orf68 NOL4 CTCF MSH2 HIF1AN ZBTB21 DIPK1B PPP4R2 PTPRR PFKFB4 SARM1 SRSF7 TMEM120A KATNIP NFXL1
RP1 SLK EVC2 TAF11 CAV2 ARSJ MRPL52 ZNF704 SUN1 MEN1 DHX37 DGKI GLP2R PIGK CERS6 MANBAL PXYLP1 SHANK3 LALBA SLC26A9 IRF2BPL DIS3L BMS1 ZBED3 PRXL2A
PPM1H RO60 KLF10 TINAG GANC MAPK15 CEP95 NDUFS4 RSL24D1 JHY CCDC60 THAP12 CDC40 CFAP96 MRRF PIGA MRM1 CENPC VPS45 OARD1 MOGS ZNF839 WDR17 WDR45B MIEF1
PSMD11 SPATA18 TOP1MT SLC10A3 CTDNEP1 EP300 PSRC1 SNX18 LKAAEAR1 ZBTB46 WDR54 YKT6 UBR1 DBX2 MPHOSPH10 ZC3H7B KCNK5 MGAT4B OTUD7B AASDH MALT1 USP36 GNRH1 TBR1 TTLL11
PHC3 ZC3H12A PHOSPHO1 RIMS1 NEK3 SYT15 CDK6 VAC14 GNA12 RHBDD3 CPLANE2 HOMER3 SALL2 KCTD13 DIAPH1 PPP3R1 REV3L LILRB4 RP9 PATL1 TRMT5 PIK3CB GTPBP2 TRPA1 TBP
LOC101928220 NCKAP1L MESP2 H2AJ KCTD2 SPIN4 NCAPD2 FAM120A TCF20 ZNF560 ECD CEP152 F2RL3 UBE4B CTRB2 LARP4B HNRNPUL2 ARFRP1 RAB3IP SPX FBXO7 GGA2 EIF4E ZWILCH ZC3H18
TPRG1 FNDC11 LRRK1 AFG2A CFAP52 TNFAIP3 ENTPD7 PHF2 POLD3 PAN2 CCDC159 ING1 MYO9B CDC42BPB IHH PNCK WDR91 JAKMIP2 BICDL1 RAI2 METTL1 ANKS1A BTBD7 EBAG9 LRRN4
CBL TIMM9 STK38L ECHDC2 FGF9 DUSP18 HPD PSPN HAT1 ODAD3 FYRD1 C8orf82 TBC1D19 CALU ATL2 EID2 RAD54L2 PLPP4 UXS1 C1orf210 PKP2 PPP1R37 RASEF ZBTB16 TWNK
ELAPOR2 TSEN2 CCDC43 TRIM29 MED25 LRRFIP1 PDE10A LIPK LMBRD2 ZNF512B WFDC8 APOH HEXD UROS CARMIL1 F5 WDR48 TMCO5A LYST GPD1 EBNA1BP2 G0S2 SLC29A2 CSAD TGFBRAP1
CNOT11 SMYD5 MRPS33 PMS2 GPR107 CRB2 SLC35A3 DMRTC2 FCRL1 NFKBIZ ZBTB12 NIT1 CRLS1 USP44 VARS2 ANKZF1 DNAH5 DHX40 TOX4 RUNDC3B PSMD13 OIT3 GFY IL40 PSMD6
CCDC187 KCNG1 SLC5A6 YTHDF1 PELP1 LYPLA2 PABPC1L MAX

Gene list: Interpeduncular nucleus
